microRNA set: regulation of inflammatory response
Species: Mus musculus
Database: miEAA, miRPathDB GO Biological process mature

microRNAs (8):
mmu-miR-509-5p mmu-miR-148a-3p mmu-miR-1960 mmu-miR-152-3p mmu-miR-378a-3p mmu-miR-568 mmu-miR-148b-3p mmu-miR-1948-3p
